Spinal cord neoplasm
Homo sapiens, Enrichr library Rare Diseases AutoRIF Gene Lists

Set type: genes associated with a disease
Resource: https://amp.pharm.mssm.edu/geneshot/

Genes (116):
ABCG2, AFP, AGA, AIDA, ALK, ANG, AQP4, ARC, ATF3, ATRX, BAD, BAX, BCR, BDNF, BID, BPI, BRAF, BSG, C2, C3, C5, C6, C7, CAD, CASP3,
CCL2, CCR2, CD34, CD4, CD44, CD5, CD68, CD79A, CD99, CDKN2A, CEACAM5, COIL, CXCL12, CXCR4, CYP19A1, DCC, EFS, EGFR, ERAS, ERBB2, EWSR1, FLI1, FOS, GAN, GARS1,
GDNF, GFAP, H3-3A, HP, HSPB1, IDH1, IDH2, IL10, ITCH, IVL, KIN, KIT, KY, LSR, MAK, MAL, MCC, MEN1, MGMT, MIB1, MKI67, MSC, MTOR, MYC, MYCN,
NES, NF1, NF2, NODAL, NRAS, NSF, OLIG2, OSCAR, PCNA, PML, POLE, POMC, POR, PRKN, PRL, PTEN, PTGS2, PTS, RAN, RELA, REN, RET, RHO, SCT, SHH,
SMARCB1, SOD1, SRC, SRI, TES, TG, TLE5, TLR4, TNF, TNFSF11, TP53, TRPV1, UBC, VEGFA, VHL, VIP
